# Carney complex, type 1

Organism: Homo sapiens
Source: GenCC gene-disease validity submissions

Genes (1):
- PRKAR1A (protein kinase cAMP-dependent type I regulatory subunit alpha): definitive (autosomal dominant, Ambry Genetics); definitive (autosomal dominant, ClinGen) PMID:10973256 PMID:10974026; strong (autosomal dominant, Labcorp Genetics (formerly Invitae)) PMID:11115848 PMID:18241045; definitive (autosomal dominant, G2P) PMID:10973256 PMID:10974026; 1 more

Identifier: MONDO:0008057
